Gene list: C-4 I
Species: Homo sapiens
Database: Enrichr library DepMap CRISPR GeneDependency CellLines 2023
Set type: genes whose CRISPR knockout reduces the fitness of a cancer cell line
Resource: https://depmap.org/

Genes (563):
ACAD9, WAPL, ENO1, CLUH, ARMC5, BET1, STN1, SCYL1, SMS, KCTD5, ICE2, ATP5ME, UBE2H, ARID1A, GPI, MRPL23, NDUFB11, UAP1, DMRTB1, NUP35, OGFR, YEATS2, ATP5PF, MRM2, MARCHF5,
MRPL47, MRPL48, CENPF, C9orf78, TADA3, TRAF2, BRD2, EAF1, POLE3, CAD, DHODH, IMPDH2, MRPL11, COG7, NARS2, CHTF18, IDH3A, PDSS2, DPH6, VPS16, SIGLEC11, RNF168, PMVK, ANKRD11, CNOT2,
NDUFV1, PDCL, TADA2A, MRPS2, HEMK2, CCDC137, ACD, PITRM1, CSDE1, CEPT1, GATB, DCP2, TP63, CHD8, YBEY, G6PD, KNTC1, PDCL3, HMBS, H2BC3, BCS1L, CWC25, RANBP1, NDUFS2, DDX28,
PSME3, ZNF143, KDM8, ATG101, MTCH2, AGAP9, MBTPS2, AURKAIP1, ZZZ3, NDUFV2, RPRD2, VPS45, TWNK, RMI2, SCO2, CDC25A, PKN2, CLPB, ATP5MJ, PRDX1, TUBB4B, DNAJC13, TRMT6, HSPA14, LMNB1,
OTUB1, COA6, TOMM70, VPS52, CHTF8, FAM50A, COG4, TBL1XR1, UBR5, FUBP1, SLC31A1, CTDNEP1, ALG8, BTAF1, VPS36, KLF5, TUFM, POLR3D, RAB10, FANCM, PPP6C, CKAP2L, DPH1, ADAT3, MRPS35,
RPUSD4, TEAD1, MRM3, BARD1, RABIF, AARS2, ADAT2, NDUFA8, CPOX, ATP5MG, MRPL12, EPOP, INTS14, APH1A, GOLT1B, POLR1G, ATPAF2, COX6B1, GTPBP8, VMA21, LMNA, FDX1, DDI2, RNF7, VPS53,
TAFAZZIN, PRDX2, GLMN, RTN4IP1, MRPS18B, UBA6, ASH2L, TFB1M, PEX6, GCN1, MECR, PRKACA, GTPBP10, CBLL1, YME1L1, EPC2, IER3IP1, WARS2, ARIH2, MRPL9, SLC25A26, MRPL28, OR4N2, MRPL24, DLST,
UFL1, CUL4A, DLD, NDUFAF7, HSD17B10, DARS2, SKIC2, MTRF1L, TRAF3, NDUFB8, MRPL46, GTSE1, GATC, PGM3, SLIRP, H3C3, GLRX5, MRPL15, TOR2A, ELOF1, ZNHIT1, FOSL1, KRTAP5-3, NMNAT1, MRPL50,
RARS2, MRPL16, HUS1, UBE3D, MEN1, TEN1, MRE11, SEPHS2, C17orf58, FBXW7, QRSL1, ORC3, DNAJB6, SLC25A5, CUL2, COX6C, MRPL58, NDUFC1, EHMT2, GOLGA8R, COX4I1, GCSH, DOLK, UQCRQ, NDUFS7,
BRAP, SLC25A1, USP18, UTP14A, HTRA2, SLC39A10, C1QBP, MRPL14, PRKRIP1, BIRC6, TGIF1, PAXIP1, ENDOG, MRPL2, COQ5, RHOF, CTC1, UNC50, RAB6A, DHX30, NDUFB5, CARS2, NDUFA9, CMC1, MSL1,
SLC25A38, MED24, TPRKB, TRIP13, NAA30, DROSHA, MRPS6, AQP7, MRPL42, MRPL17, ALDOC, RIF1, CLPP, NASP, VTI1B, TNPO1, GRK2, PGP, OTUD5, GTF3C6, DDX1, HSD17B12, SEPSECS, UCN, ZFC3H1,
SDHAF2, HARS2, BLM, NRDC, VPS4A, EFR3A, AIFM1, H3C11, VPS54, RBSN, CCNC, RBFA, SETD2, AASDHPPT, CENPX, NSMCE1, REV3L, CAB39, COX11, THOC6, UNC119, COG5, SDHB, NDUFS1, SAMD4B,
TIPRL, PRDM10, PTAR1, KCTD10, FAAP100, UQCR10, SEPTIN2, MRPL54, PDE12, EEFSEC, ZRANB2, RB1CC1, KIF14, SPAG5, TIMM8A, MPRIP, PARP1, H2AC7, GFM1, NDUFA6, POLG2, UBE3A, TAF13, COX19, UBE2F,
TRMT10C, DHX35, MRPL3, MYO9B, SPATA31A7, SMARCD1, SLC25A19, EARS2, GET1, EIF5AL1, MAEA, COQ2, TXNRD1, TAPT1, C18ORF21, DND1, C1D, PGLS, PTDSS1, TMEM167A, CSNK1D, MYL6, RPIA, TFG, SSBP1,
FRG2C, WDR26, NSMCE2, DDA1, JUNB, ARPC2, TACC3, LEMD2, MRPL20, TRAPPC2L, MRPS17, MRPL51, ISCA1, MRPS28, CAND1, LIG3, PARS2, METTL17, E2F3, UNC45A, LIAS, RGP1, MIX23, NAA35, MKI67,
ARHGEF7, FAF2, UBE2Q1, RBM15, NME6, PSMG1, ATG9A, ASNS, GRSF1, FBXO11, NDUFB6, COA3, NAMPT, USE1, YIPF5, LARS2, HEATR3, TRAPPC13, GET4, PSTK, SDHA, HK2, OST4, MARK2, EGFR,
ADRM1, MRPL44, GMNN, FOXK1, GFM2, PRCC, LIPT2, NFU1, DNLZ, NFKBIE, UMPS, NDUFAF3, MRPS9, CCDC12, DPH2, TNKS2, FLAD1, NGRN, TEAD3, COASY, CMIP, IGLON5, MTG1, FKBPL, NDUFA1,
TIPARP, RAB14, MRPS18C, MRPS27, PET100, SUZ12, KEAP1, SLC2A1, MRPS7, STARD7, XRCC2, TCERG1, MIPEP, PRORP, ATXN10, H4C9, PARL, RPRD1B, EIF5B, ZBTB7B, TSFM, GADD45GIP1, BRAT1, MPI, KRTAP4-3,
CPAMD8, FASTKD5, UQCRB, RTRAF, PDCD5, ZWILCH, PNISR, MEAF6, TEFM, ZER1, PCNX3, ERAL1, ADSS2, HEXIM1, MED7, SSBP4, CLPX, MRPS31, SCO1, MYBL2, IST1, COA7, ATP5PO, RCC1L, UROS,
DNAJB12, FCHO2, DSCC1, NDUFB4, KMT2D, THRAP3, STAG2, CTBP2, DCPS, IRF2BP2, EIF4H, PALB2, TMX2, FARS2, VEZT, DICER1, ARHGAP29, SACK1H, MTIF2, TRMT61A, MTERF3, POLG, MED19, INTS10, COX8A,
TSLIG3B, FLII, MTFMT, NDUFA2, SMARCA4, LLGL2, RAB1A, YAP1, ANKRD49, NDUFA13, LRRC37A3, COG2, SUCO, CYC1, MRPL18, EXOC4, RNH1, MRPS26, ADAM11, C19orf25, PTTG1, ZW10, COA5, ZNF730, TFAP4,
NR2C2AP, ZC3H13, PTCD1, NGLY1, GJA3, SNRNP48, ELAVL1, LGALS9, PRAMEF18, ARID2, PDSS1, UFC1, COG6, COX10, RFK, UBE2V1, YTHDF2, MRPL13, TRIM28, TECR, RAB7A, IMMT, CFDP1, SLC25A51, INTS13,
LIPT1, EIPR1, RNF123, MRPS25, MRPL52, JTB, COX5B, PTP4A1, H3C4, INTS15, DRAP1, TRUB2, NSUN4
